Organism: Homo sapiens
Source: Enrichr library Jensen COMPARTMENTS
Set type: proteins located in a subcellular compartment
Resource: http://compartments.jensenlab.org/

Genes (27):
- ACTA1 (actin alpha 1, skeletal muscle)
- BUB1 (BUB1 mitotic checkpoint serine/threonine kinase)
- BUB3 (BUB3 mitotic checkpoint protein)
- CDC20 (cell division cycle 20)
- CDC27 (cell division cycle 27)
- CENPE (centromere protein E)
- CEP57 (centrosomal protein 57)
- DES (desmin)
- ERCC6L (ERCC excision repair 6 like DNA helicase)
- ESPL1 (extra spindle pole bodies like 1, separase)
- KNL1 (kinetochore scaffold 1)
- MAD2L1 (mitotic arrest deficient 2 like 1)
- MIS12 (MIS12 kinetochore complex component)
- NDC80 (NDC80 kinetochore complex component)
- NOTO (notochord homeobox)
- PLK1 (polo like kinase 1)
- PTTG1 (PTTG1 regulator of sister chromatid separation, securin)
- SGO1 (shugoshin 1)
- SGO2 (shugoshin 2)
- SPC24 (SPC24 component of NDC80 kinetochore complex)
- TAOK1 (TAO kinase 1)
- TAOK2 (TAO kinase 2)
- TPR (translocated promoter region, nuclear basket protein)
- TTK (TTK protein kinase)
- ZW10 (zw10 kinetochore protein)
- ZWILCH (zwilch kinetochore protein)
- ZWINT (ZW10 interacting kinetochore protein)

Gene set: Mitotic spindle assembly checkpoint MAD1-MAD2 complex
